# Abnormal Radius Morphology MP:0000552

Organism: Mus musculus
Source: Enrichr library MGI Mammalian Phenotype Level 4 2024
Set type: genes associated with a phenotype
Resource: http://www.informatics.jax.org/

Genes (25):
- Col9a2 (collagen, type IX, alpha 2)
- Hoxd11 (homeobox D11)
- Tent5a (terminal nucleotidyltransferase 5A)
- Fbn2 (fibrillin 2)
- Tbx15 (T-box 15)
- Ror2 (receptor tyrosine kinase-like orphan receptor 2)
- Lrrk1 (leucine-rich repeat kinase 1)
- Pkd1 (polycystin 1, transient receptor potential channel interacting)
- Ift80 (intraflagellar transport 80)
- Runx2 (runt related transcription factor 2)
- Fmn1 (formin 1)
- Flnb (filamin, beta)
- Hoxd12 (homeobox D12)
- Ltbp1 (latent transforming growth factor beta binding protein 1)
- Rpl10a (ribosomal protein L10A)
- Fgf9 (fibroblast growth factor 9)
- Sik3 (SIK family kinase 3)
- Hoxa11 (homeobox A11)
- Duoxa2 (dual oxidase maturation factor 2)
- Tram2 (translocating chain-associating membrane protein 2)
- MORC2
- Sfn (stratifin)
- Slc29a4 (solute carrier family 29 (nucleoside transporters), member 4)
- Cyp27b1 (cytochrome P450, family 27, subfamily b, polypeptide 1)
- Cdk20 (cyclin dependent kinase 20)
